microRNA set: GPI-linked ephrin receptor activity (GO:0005004)
Species: Rattus norvegicus
Database: miEAA, GO Annotations indirect mature

microRNAs (1):
- rno-miR-93-5p
